Set: H3K9ac_H9 (part 2 of 2)
Species: Homo sapiens
Database: Harmonizome dataset Roadmap Epigenomics Histone Modification Site Profiles
Set type: histone modification site profile
Association: gene-histone modification site profile associations by modification of histone near gene in cell or tissue
Measurement: histone DNA-binding by ChIP-seq

Genes, continued:
POFUT3, ELL2, ASB16, PAFAH1B1, PRDM10-DT, FBXL17, MCM3AP, SBF2, NDUFAF2, HEATR1, TAF13, ANAPC13, FGD6, HSPA5, ZNF417, VPS29, ITSN1, C18ORF21, GLCE, MKS1, FAF1, PRMT3, SLC49A3, SELPLG, SPATA4,
SLC16A8, AMIGO3, EML4, YPEL3, ZNF132, UBE2F, LMBR1, MRPL12, TIMM10, C2orf69, TUBG1, COX4I1, BOD1L1, SENP6, TELO2, EIF2B5, STK10, DBX1, SETD2, ZBED6, SPRED1, MIR4701, HNRNPF, RIBC2, TAOK1,
NBAS, HERC6, MEAF6, SPAG5-AS1, CYRIB, MELK, SERBP1, AMMECR1L, CIP2A, LMCD1, BBIP1, MAD2L1BP, GTF2B, GNL3L, STX6, ZNF460, PIH1D2, ZMYND12, MRPL50, FAHD2A, ZNF559-ZNF177, ZCRB1, HNRNPUL2, IMMP1L, THAP1,
PFDN2, SUPT20H, FBXO5, ATP6V1G1, TRIM35, ZNF681, KMT2C, KIF22, TBP, DSG2, GNG11, ZNF8, POLR2A, PECR, RCHY1, CENPS-CORT, AASDH, BTBD10, NCOA7, ZNF267, SLC33A2, NHLRC2, PABIR1, TOP2B, SELENOV,
ATP6V1D, TRIM13, LOC100131347, UBAP2L, RARRES2, CEP290, MATCAP2, DDX12P, MMS22L, KLHL25, ZNF793, MAP3K8, ULBP1, KCND2, TMEM240, CREBRF, DHRS3, PALM2AKAP2, FBXO21, NPPC, RAMAC, TCAIM, PRMT5, RB1CC1, HSPA4L,
NUDT9, COMMD2, ABHD14A, PGAP1, RNF170, ARHGEF17, AP3S2, PLEKHA2, NSUN4, SPPL2A, SNX24, C1GALT1C1, PANK1, MICOS10-NBL1, SLC39A1, CDK5RAP1, MON1B, RBM41, DDX24, FYRD1, MAP2K4, EPHX4, RAVER1, ARID4B, LRIF1,
NOP14, RAD51AP1, TSLIG3B, TTC39A, TARS2, SENP5, GABARAP, BCL2L1, ZNF470, SERPINE1, ARPP19, PHPT1, SLC25A19, ERP44, LRIG3, LOC339874, SLC9A8, CLDN9, HS2ST1, GTF2H2C_2, HELLS, UBAC2, CBX2, ZMYM1, ARF6,
IL1RAP, COPS2, SSH1, SLC25A12, NT5M, NUBP1, ZNF461, UQCRC1, NECAB1, GLIS3, AMPD3, RAB24, ZNF660, ATOSB, MCM4, ATAD1, SLC15A4, MRPL32, DYNLRB1, LOC100131655, FKBP8, TTBK2, WDR19, IAH1, RELA,
RSRC1, STAM, FBXO48, DNAJC19, SLCO2A1, GABRA5, C16orf95, MIR424, CAMK2N1, BPNT2, DDR2, MTRES1, KLHL12, CLSTN1, CCNH, LGI2, TOMM20L, LCA5, PPP2R1B, LRWD1, ZBTB34, USP8, COQ9, RNF11, PDGFD,
ZNF138, BAG5, PAICS, ZNF788P, CIRSR, CIAPIN1, CXorf58, GNB1L, RAD9A, ZNF75A, SOX3, PRIM1, SAV1, SNX2, PPP3CB, KSR2, DNAJC15, UBE2W, DDX19B, ETNPPL, SACK1G, C1orf53, IFT22, RGS2, GLA,
MIR636, BICD1, TRIP12, VPS45, KARS1, CAB39L, DPP4, PSMD5, TSEN15, NSUN2, DYRK2, NFRKB, TMEM209, PARK7, MORN1, MRPS21, TRIM2, MRPL34, CFAP298, SNX32, C14orf119, ZNF577, TMEM267, WNK3, ARMC3,
NAGPA, RBBP4, SPIRE2, SERPINE2, PRKD2, SPG7, NUAK1, GPT2, PSMD10, GHITM, CRBN, ANKK1, UTP15, IKZF4, ELAC1, HAX1, MGAT1, KLHL22, EEF1G, KLHL20, ELMOD2, CLMP, PTMA, SIK2, MTF2,
KIF18B, RPL7A, AVPI1, XRCC4, KCTD9, RPS28, ZNF571, TMEM117, ATP6V0E2, CSKMT, MIR2110, AFTPH, ZBTB45, RPL10, YWHAE, ZNF778, SAMTOR, MYL12A, SNRNP35, GSTK1, NDNF, MRS2, DLX3, DYDC1, DHRS4,
SMC1B, MIR545, CCDC174, RBX1, BTBD6, WFDC2, TRPC4AP, ATG2A, ZNF473, PIM2, SPAG9, RBM5, UST, AK7, PHF8, NEMP1, TLE1, LACC1, RNF111, CCDC170, SLFN5, TOP3A, SLC25A36, LY75-CD302, H3C11,
CCDC102B, TRIM59, PRCP, FAAP100, HCG11, TUBA1A, SNORD12B, JPT2, LOC285626, HAPLN1, MAP4, FKBP9, KRCC1, ZNF780B, MAPKAPK5, C5orf24, SH3BP5L, CILK1, ZNF496, SLX9, CYBA, ZNF622, AMN1, BORA, XRN1,
MDN1, S100A13, RLF, HTATSF1, ZNF546, CNOT9, RNF125, COX17, IFT52, PCBD2, LRPPRC, BTAF1, GLOD4, TSEN2, TBCA, NBEAL2, GPATCH2L, ZNF670, SFT2D1, TRIM44, CCDC9B, AP2B1, ATF7IP, NKAPD1, RMP64,
ATOH8, TOPORS, PAXBP1-AS1, BRWD1-AS1, TGM2, BICD2, CFL1P1, GALNTL6, MRPS30, GAS2, C11orf71, TRAF6, KL, PTDSS1, LRRC28, EIF2S1, ADAT2, IGSF9, ZDHHC22, MIR373, COMMD3-BMI1, GGCX, TSC22D1, PNRC2, PLA2G3,
GART, FOXI3, UBR7, RSRC2, ERAP1, SCRN1, POLD1, PPP1R7, KIAA1143, TDRKH, RANGAP1, LDB1, LOC100506804, TMSB4X, HIBCH, CCT4, STMP1, ANK2, RPL30, CALM2, SPOCK1, MIR4521, HAP1, AGPAT5, ZNF471,
TTC12, INF2, SEL1L, RRP1, USP3, RAB11FIP3, AGO3, ACAP1, DR1, TSPAN12, NRAS, GNPAT, HAUS2, STXBP4, PIGB, PRELID2, TMEM205, TADA3, DDX3X, ELAVL1, EMC3, UTP6, OSR2, DPM1, SPRYD4,
NEK2, KBTBD2, PURB, KCTD5, ZNF687, MBD5, RBM33, PHC3, SLC7A5P2, ZFX, C6orf120, VBP1, RAP1B, ISL1, BBS7, SKA2, INO80C, SYF2, PRRG1, GABRB3, ATP5PF, AGBL5, RASSF3, LZTFL1, CCDC8,
ZNF165, TMOD2, SNORA71A, FAM221A, DNTTIP2, ZNF845, PHACTR4, ANAPC15, NFAT5, DYNC1I2, CALD1, RPS13, SSTR1, THBS4, RAB30, SBDS, RPS6KA6, ZW10, UBN1, NUDCD1, SHQ1, SNORA7A, WDFY2, KIF12, ZNF767P,
RMND1, SPIN2B, LTN1, CCDC157, MTMR9, THAP2, AP3S1, MATN3, FAM229B, RELL1, KIN, QTRT2, DNAJC13, TET2, TMEM135, TUBA1B, PRRG4, HTATIP2, TGFA, CROCCP2, SF3B3, OAF, ACAD9, ATR, MIR3652,
LAMP1, PUM1, ENDOV, COL6A5, KDF1, MNS1, CSNK1G1, WWTR1-AS1, ZNF724, PIEZO1, NECAP1, MAX, UFM1, GLP1R, YAE1, ZNF747, GNL3, CLDN3, PMS2, CCT7, MMADHC, PRKCSH, EFCAB6, PCNP, PSENEN,
SH2D4A, DFFB, TBC1D32, TOMM5, PHYHIPL, APIP, MED19, PHF14, NUP54, ORC1, F2RL1, NPY5R, BBS5, HP1BP3, OVCA2, BABAM2, SYDE1, LPXN, IWS1, ZSCAN22, RAB2B, URM1, RAX, SLC6A8, MIR3659,
ARAP2, DDX11, RPL37A, FRY, GSTM1, PLRG1, ZNF114, VCPKMT, SDF2L1, ZNF10, ADGRG6, NME3, CD109, ACAT2, MFSD6L, FBXO32, HTRA1, SPINT1, SUV39H1, PMEL, SPG11, TENM4, SLC16A9, TEKT1, ZNF623,
GHR, CNPY4, TIMM50, ADGRV1, ANKRD13C, ZNF211, VGLL2, PRCC, NAT9, FANCF, DIMT1, ADAM23, DDB1, RAD1, COPS7A, TRAIP, SEC22C, DCHS2, NPC2, CHM, AIFM2, SPC24, MRPL1, ABITRAM, LRRN4CL,
USE1, HDHD5-AS1, TTPAL, DNAI3, NDUFV2, TTC5, DNAJC27-AS1, RPRD2, SLC10A4, MCCC2, PIK3AP1, TTC8, SUPT7L, PIBF1, PDHA1, NCOA4, OBSL1, GSTCD, ZNF81, ASH2L, GMEB1, ERP29, PICK1, TRNT1, SLC52A2,
RIN1, SPATA2, ACO1, RAB27A, CDK19, RABGAP1L, DMXL2, CXCL6, LTC4S, ZC3H12C, PPIL1, RPN2, GLRX3, ASXL2, FSAF1, GPS2, HARS2, NABP1, EFS, NKIRAS1, CHMP1B, TMEM108, SF1, FCSK, ZNF613,
PIK3R3, ZBTB6, ACACA, LOC100507564, IFT88, ITLN2, SYT14, ZNF675, HDAC3, MINK1, CREB3L4, TIMM23, TFDP1, TASOR, TRAK2, UBA52, LRRN1, SOX9, DNAAF9, TGFB1I1, CACNG8, TRRAP, MYSM1, DHRS7B, DUSP4,
THBS2, BIRC2, DYNLL2, LNX1, OCIAD1, ARL4A, ATF4, ADPGK, ORC5, DPY30, ARID3B, COL25A1, RUBCN, VAMP4, VPS37C, CNNM2, GOPC, DSN1, THAP6, COL5A2, ESCO1, RMI2, CLIC3, KIAA0319, DLG1,
KCNS3, CHMP2A, BSN, AKAP9, SRRT, CAST, RAB3C, ZNF879, SLC35H1, AP1S2, LOC100130451, SLC9A2, OSBP2, TRIM23, MIR1908, H3-3A, SNORD45A, NUDT16, POGLUT1, MMGT1, OLFML2A, BLMH, TMEM41B, RBBP6, NANP,
LOC374443, TOP6BL, CDKAL1, CANX, ZNF680, SGTB, TMEM115, RPGRIP1L, IDE, ISCA2, ZFYVE16, ATP2A3, STAG3L4, ZSCAN32, SLC4A4, COQ3, BDP1, IL10RA, ECE2, TBC1D5, RDH10, ARID4A, SLC9A7, CAPN15, TKFC,
NAA40, GRK5, HYCC2, GPATCH2, ATP7B, MAN2C1, AHCTF1, CCDC137, B3GALT5-AS1, SAFB2, TLNRD1, DSC3, SPRY3, CKS2, SLC25A21, SYNC, ASIC2, TMEM216, HINFP, SEMA4F, YPEL5, CYB561A3, CTR9, VWA1, TRIP13,
YARS1, VDAC1, VCF2, CREB1, ZNF92, FAM111B, ZBTB25, PEAK1, JAGN1, EMC9, HIKESHI, SLIT2, PDCD4, LIN52, ABCE1, QPCTL, CBX3, GFRA2, MMP24, ADAMTS6, SAFB, OXA1L, SLC25A32, OFD1, FLYWCH2,
RPL5, SLC27A6, LOC100294362, ZMYM6, INPP5F, TXLNG, SDHC, CASP10, ZNF773, QPRT, IP6K2, SLC43A2, NHSL1-AS1, GOLGA3, C1R, MTNR1A, RHPN2, EPAS1, BCDIN3D, PSMC4, RFC4, UGGT1, NUDT6, CENPBD1P, SMAP1,
ADAM9, GUK1, RETREG3, SUOX, MIR4683, NBEAL1, RBM25, SLC25A35, KLHL27, PRELID1, CHST11, MAVS, LMBRD1, GTF3C1, PLAGL2, GALNT13, SMIM13, LRRC56, VOPP1, FASTKD3, DDX54, NUFIP1, AGTPBP1, CPEB3, TTC1,
TMEM127, NETO1, TTC27, MLLT3, RPL26L1, CAND1, ZBED5, RALA, SOCS4, FZD3, RAD50, STRIP1, ATP10D, PERP, RNF141, LRP12, TPGS1, H1-2, FAM76A, GATM, STAT3, BORCS8, SUPV3L1, ALG10B, RBM10,
RAB11FIP2, SCAP, PHF6, MEGF9, NRDE2, SLC37A2, BAMBI, CIDECP1, PARP4, ERCC6L2-AS1, ADO, SNRPD2, P2RY1, THRA, ADGB, CTNND2, SAMD12, ITM2B, SNORD37, MAPK3, SLBP, PIAS3, DEPDC1B, ZNF384, HSPB7,
ANXA5, ZNF763, PEX3, USP53, RPL9, FBXO42, KIAA1191, MYCBP, LGMN, C18orf63, PTGR2, PCDH8, GUCD1, POLR3D, CNOT4, MAP3K13, SPIN4, YWHAG, SLC39A13, SNAPC3, EXOC5, ZNF223, ADAM17, MRPL35, TTC41P,
ZNF830, SNORD49B, CCDC90B, SON, MTHFSD, SNORA26, CEP162, PPFIA1, MIR4323, FKBP11, CNOT6L, ZNF791, TMEM263, COQ8A, MTSS1, TXNL1, GTF3C6, BRSK2, NSMCE3, MRTFB, ATRAID, POLA2, PRELID3B, PAQR4, PXDC1,
MIR455, POLR2D, RAB8A, GGT7, CYB5R2, MIR3663, MCFD2, EMILIN2, ZC3H12A, CNOT8, KATNAL2, SNAPC1, CLOCK, CTBP1, RECQL, ZNF594, USP5, TRAF7, GNAO1-AS1, CRIPT, RBAK-RBAKDN, MMP16, ZNF526, HCFC2, RITA1,
ZNF629, SLC4A2, NRBP1, CAPNS1, SELENOP, KANSL1L, LOC100288842, PPIL4, PHB1, PPP1R12C, ANKRD36, KCTD2, ZNF507, BLTP3B, ETV3, MIR423, CLDN6, PPP2CB, PTPRM, ZNF442, COX10, PMS2P5, TBC1D9B, DCDC1, MIR4479,
DDX60L, SDF4, NFU1, GALNT7, DUOXA2, MIR4277, TXNDC5, CYB5D1, MTDH, NXPH2, ZNF672, LRRN2, PTPN9, PMF1, MBIP, RGMA, LOC100129917, MAP3K7, TAB2, CLDND2, PHAF1, ZNF544, LRRC47, PRMT9, MAPRE3,
METTL21A, PPCDC, RANBP2, DPYD, RASIP1, MCMBP, ATAD2, MYL12B, SEC62, SLC35D3, ALPL, CDR2L, ZSCAN29, DTNBP1, FAM47E, GDAP2, PALM3, PLA2G4A, TMC7, TMEM131, NR2C2, TMTC2, CCDC51, EXD2, METTL18,
AARD, HEATR5B, COG7, HAT1, PIMREG, CBX5, SMARCE1, OGFRL1, STAG3L2, LIPT1, LRRC1, TIAL1, VRK2, ASB13, PTEN, NSUN3, KCTD10, FAM204A, REL, ADAMTS5, CLPX, TRPC4, PLAC9, CCDC25, MYD88,
DUSP6, LOC100130987, MRPL17, PPP1R2, RPL28, TMEM144, TIMM8A, VWDE, TTYH3, MSL2, WDR3, CD320, SYT10, NADK, CACYBP, ABCD3, NDUFA7, VGLL3, LOC574538, CCT6A, HIF3A, ZNF43, ZPR1, GLG1, MTMR8,
ZNRF2, ORMDL3, LOC100131564, EGR4, RIC8B, GALNT6, MIR484, FOXRED1, ZNF875, ATG3, ZNF180, BRAF, AK5, NUP43, NAP1L4, GOLPH3L, QARS, SLC25A4, FOXG1, MED23, TMEM147, BZW2, STK36, HRH2, ITPRIPL2,
ZNF85, ZNF302, WIPI1, TMBIM6, KLC1, KDM6A, ZNF345, DNAI7, LDOC1, ABHD17B, ERGIC2, UBE2L6, NTHL1, DYNC2H1, RPL23A, PRPF8, PAQR3, MTUS1, NMU, RWDD2B, GLB1L, B9D2, YARS2, ZNF222, YRDC,
LUC7L3, GPX1, ZNF252P-AS1, PGP, PMS2P3, FPGT-TNNI3K, ZCCHC17, CBLL1, UXT, TIPE1, SP110, COX16, CARD8-AS1, SMARCC2, NRXN1, RPS27L, CPSF1, MIR3664, GTF2E1, HSD17B10, GTF3C4, MED28, RHNO1, LRRCC1, MRPS5,
INVS, TPK1, PEX39, MRPL9, OTULINL, KIF13A, RABEPK, IL17RB, CSPP1, GAL3ST1, SPSB3, ARK2C, DCTN6, DUOX2, ECHDC1, LEMD3, SLC30A9, POM121C, TXN2, SPC25, GMPS, PHF20L1, THAP3, CHD8, USP32,
ZNF823, PRKRIP1, MDH1, RBKS, ANKS1B, MCAM, JAKMIP2, LOC652276, FNDC4, ZNF25, ARHGAP4, ACAD10, COL4A2, L3HYPDH, ZFPM2, MAPKAPK5-AS1, MOCS3, IFIT1, PTRHD1, CUTC, GOT2, UBE2Z, PVR, TNFRSF10A-DT, DUSP16,
APOM, ZNF35, ATP6V0D1, CMTM8, ANKFY1, IQCC, CTNND1, DARS2, GINS4, EMC7, RAB14, EMSY, STAU2, BABAM1, GSTZ1, MRPS9, SIX6, HACD1, TSPYL4, SNRPE, ZNF281, DMAP1, ZNRF1, ZNF639, MIR4717,
FLJ37035, BIRC6, ZNF213, NRK, LOC100287015, TERF2IP, ELP2, GRK3, TNKS, ANAPC10, ANKRD13D, H1-0, SHCBP1, RNF149, ANKIB1, CPTP, YOD1, GPR3, NUP107, DDX31, BMAL2, VPS35, GMPPB, SULF2, PTGS2,
ATXN7L2, MME, PHF5A, TEP1, COX8A, HSBP1, DISP3, SLX4, LAMA5, SEMA4C, MRPL13, VAMP7, MAB21L2, RANBP10, UFD1, GABPB1-IT1, TNFAIP8, DCAF12, TLCD2, RAD17, N4BP2L2, TCP11L2, AGFG1, COL4A5, FLAD1,
LRRK1, PIP5KL1, ZNF90, SHKBP1, BNIP3L, DMRTA1, TYK2, CRISPLD1, ALS2, DMAC2, IFNAR1, EID2B, ZFYVE9, PGRMC1, ADAM22, FRZB, TEC, ANGEL2, SLC6A4, CAPZB, VEZT, PALD1, NFE2L2, SPATA7, FABP5,
NUCB2, PDS5A, MTERF2, SESN3, PRR11, CDKL2, EXOSC10, VPS11, PCLO, UQCR11, CHCHD4, ARHGAP12, EFR3A, MRPL27, MAK16, CEP19, TM4SF18, COX11, CAP2, SLC43A1, ELMO3, DCUN1D2, MRPL42, KRT10-AS1, BLOC1S5-TXNDC5,
CDKN2D, TPRKB, PSIP1, PSMD1, METTL3, TAGLN, GRIA1, MYO1D, TCF3, TIPRL, PRPF4, ARSJ, HAUS6, CSNK1D, PSD3, CBFB, TBR1, STRADA, LDAH, ZNF235, MACROD1, GPR63, CTSH, ZNF274, PCCA,
GRM3, TAF1D, ING3, LHFPL2, IFT70B, SLC36A4, PSRC1, SCARF1, STK39, EPS8, TMEM126A, BRK1, DNAJC18, AP1AR, ST7-OT4, CUL5, THAP10, SMIM7, SKIC8, STAC, PDLIM5, TWF2, FSTL5, GIPC2, CD9,
ZNF79, TMEM86A, AGBL3, ARHGAP10, WDR6, TIMM22, CDH24, ANKRD49, SLC17A5, TLK2, ZNF528, BLCAP, NXNL2, NBR1, ZFAND1, MTRF1, GUF1, GAA, ERLIN1, CDCA5, ARL5B, ARMC9, ZC2HC1C, RAB7A, CEBPZ,
TFAM, MAPK8IP3, ST8SIA1, TMED8, STK11IP, PAF1, MRPS14, NAALAD2, NAA60, MIR4472-2, LINC01465, CPEB4, TRIM33, STK32B, HUWE1, KHDC4, PPP2R5D, ZFAND3, LYRM4, BAX, SPAG5, HAUS8, PCDHA12, UBASH3B, CDK11B,
YTHDC1, CRIM1, MAN2B2, MPHOSPH10, XPO1, ASF1A, CPVL, TIPARP, ZFP91, GCC2, HMCN1, ZNF397, AOX1, MYO9A, TMEM9, KDM1B, WDR27, GRB14, TCF21, HSPA4, MRPL11, C15orf40, SLC6A2, BUB1, SMIM14,
LEFTY1, ANKRD44, PRDM2, CD24, FLJ30679, NOLC1, PREPL, OXGR1, VPS33A, DHX57, MSN, SORCS1, CPNE2, MRPS16, BLOC1S5, SIPA1L3, ARL8B, TMEM87A, SNHG1, SLC39A10, CIMAP3, PTCH1, BORCS8-MEF2B, ANAPC2, TBC1D15,
NUDT4B, LINC00173, MIR1281, MDFI, HMX3, RNF212, YWHAH, BZW1, CHCHD5, DENR, SLX4IP, PXDN, C1orf122, ZNF133, TRAF2, RTN1, HAUS4, CKLF, NFKB1, NDUFA3, REPS2, METTL9, DEMA1, NAE1, TIMM13,
POLG2, RAET1K, PLPP1, RIC3, SERTAD4-AS1, TAF9B, ZGRF1, LYSMD3, NAA35, ALMS1, NFKBIA, MAGEL2, MAPK4, RPS4X, MSMO1, RFWD3, CMTR1, ZBTB4, DENND5A, GAS1, MAGED2, LRRC38, CENPN, TMEM219, ETFRF1,
MBOAT2, AMOT, ZNF84, GABPA, DHX30, PATJ, DHRS1, SPX, DNAH11, HSDL2, NAA50, DYRK1B, PTPDC1, MDH1B, GOLM2, INTS15, ALDH16A1, PAPOLG, MROH8, MAML1, GEN1, ANKMY2, TUBB2B, EIF4H, CCDC134,
APMAP, POU2F1, PTK2, MIB1, CORO2A, MAP3K6, PPP1R3F, MTX3, OSTM1, CCDC63, CHTF8, VAPA, RAB11FIP1, ARHGAP29, LMF2, LIMA1, CWC27, UGGT2, SCAF11, RPRD1B, MPP1, PDXK, ATAD2B, KLHDC9, ODAD3,
CCDC15, CACFD1, C14orf39, FAM168B, PBX1, SAP30, SLC25A13, TRIM56, KANK2, NTAQ1, NPFFR2, UQCRC2, CXCL5, DPAGT1, MRPS31, ASL, SVEP1, ZFP91-CNTF, CD8A, ANKRD17, LRP6, NDUFS1, NEBL, MAP4K5, DONSON,
CORO1A, SERP2, ARG2, YBEY, FAABTP, FTSJ1, MANBA, DBNDD1, ZBP1, ZNF12, NUP98, RARB, MRPL57, KRAS, FANCB, KBTBD4, MRPL15, PABIR2, EPG5, TAF1A, ZBTB49, CA3, NDUFAF1, APBA3, CYB5R4,
ATF7, NFIL3, BBS1, YIPF6, MLNR, BTF3L4, GLRB, PTCHD4, GFPT1, FRG1, TAC1, SCYL3, TRIM29, MANEA, FAM78B, TRAPPC5, CBFA2T2, RFNG, TAB1, NDUFS2, RHBDD1, CNKSR3, RPS16, UCK1, ZNF512,
LMAN1, H2BC21, CTSV, FLJ33534, TPST2, LINC00652, FAM161B, RPRD1A, MAU2, THOC1, EP400P1, DCP1A, AQR, ATP6V1C1, PDLIM4, RBM4, C5orf22, ABCA7, SMIM8, MTMR14, MVD, SEH1L, FHIT, ITPKB, SH2B1,
HGSNAT, KIF23, ADAMTS16, ATG12, NEFL, NDUFA1, ASXL3, RBM12, MRPL20, PPOX, TMED4, LOC286189, CRHBP, PDE5A, GSR, ZNF688, GORAB, HPS6, HS6ST2, SEC14L1, FAM86FP, DNA2, STYK1, CLP1, CNST,
SUCLA2, TRMT11, SRFBP1, TBCCD1, TUBB4B, RAB5IF, GOT1, ELP1, ST6GAL1, HEXD, CENPL, BBS9, ZBTB41, ANXA6, ABCC5, PRRT1, EIF2AK3, CCDC93, LOC81691, NSDHL, TENT2, OXSR1, CRELD1, SPRYD3, SEPTIN6,
EML5, CADM2, BBS10, TNFRSF1A, KIF5B, CCDC82, LIAS, MRPS11, DNAI1, ACOT1, SLC9A6, METTL25B, NAPB, GBE1, GRM1, CDK11A, SLC25A40, TCP11L1, LOC643770, ISL2, DNAJC24, EHD1, ZNF805, ARHGAP45, POLQ,
GLRA3, DDX6, ZNF765, TAF4B, BRIX1, MAN2A1, ANKRD26, HSPD1, SLC9B1, TRPM3, KDM2B, KIT, ZFP28, KLF4, FAM13B, ADAMTS3, RBM26, CDK13, MRPS33, ZKSCAN7, DHX36, MYL11, DPY19L4, ESF1, SCARB2,
NUB1, SPG21, LRRC58, LRFN5, MEF2A, ATP1B3, PXMP2, PARP3, RAB9A, DCTN4, SNORA3B, MFN1, DHX9, PHKA1, RSBN1L, HEATR6, RPL17, DCPS, ZNF70, QNG1, PRKRA, PIK3CD, SCAND3, GABRG2, RTL4,
HES1, RIC1, COL1A2, SUFU, YTHDF3, TSC1, BLVRA, RDH11, USP44, TRAPPC2, ZNF585A, TROAP, ZNF71, PSPC1, FIBCD1, XAB2, FBXL20, LOC285074, USP10, TBPL1, DNMT3A, SSX2IP, FBXO33, GPAT3, APCDD1,
NELFA, MRFAP1L1, MIR125A, BACE1, PTPMT1, SENP3-EIF4A1, LNPEP, PIR, KANK1, MDH2, ACTL6A, CYB5R3, ABHD14B, PRKAG1, CARHSP1, CTSC, COA3, WBP11, LRCH2, TRAPPC11, ZFYVE27, CLPS, ANKRD18B, ATP6V0A2, CCDC107,
EXOC3-AS1, SNIP1, HTT, C6orf52, TYMS, DHX15, NR4A3, LINC00240, HLA-L, FAM171B, SNHG20, NUP85, PIKFYVE, ZNF575, CPD, ETV7, ZWINT, SLC12A2, NUCKS1, SSH2, PDCD11, HMCES, MPHOSPH8, USP15, SLMO2-ATP5E,
GSTM4, AP5Z1, ZNF615, LINC03042, C12orf75, MIR4488, HIRIP3, UTP20, SAP18, PRKAB1, ANKRD53, DOCK9, FMC1, ITGA2, DDX60, SP3, ZXDC, COX20, XPC, MAST2, GCN1, HNRNPLL, SLC3A2, UBA1, UQCR10,
SLC61A1, EDF1, TTK, ZC3H6, JDP2, PRC1, PJA2, TTC28-AS1, NRBF2, MIGA1, MRPL45, NUDT17, STK40, ACBD5, GDE1, ZNF768, TSNAX-DISC1, NAA30, ERC1, SNORD58B, TRPC1, INTS2, PTN, ZFP37, B3GAT2,
RMRP, CWC15, BANK1, SNRPF, MIR760, SLC71A3P, FBF1, DZIP3, PEX7, ZNF14, LRIG2, MDP1, USP38, ZNF850, BMP2K, ZNF212, PRKAA2, CASZ1, RECQL5, HDGFL2, ZNF286B, HSPA14, ZNF749, TMEM256, LOC646762,
EXOSC2, LAMC1, DHFR2, ATG4B, DHX40, LOC100507472, PIK3R1, DOK7, SAC3D1, SBDSP1, CBX6, THSD1P1, PTPRO, CPNE8, PIP5K1B, SMC5, ALKBH4, POLR1E, MCTS1, BLOC1S6, COMMD10, HNMT, NPNT, MRE11, PLEKHF1,
TMEM169, DCPH1, RGL3, KCNH7, FAM156A, RASGRF2, TSPAN33, CMTR2, GTF2H2C, THRAP3, SNORD12, ROCK2, EVA1C, PSMA4, EIF5B, MAP3K4, IL10RB, MOXD1, C10orf88, SLF1, NBR2, PPM1G, EXOC6B, RNF115, TES,
AGPAT1, PPP2R3C, STAG1, GLO1, RAD52, PBLD, CAPN6, ERG28, CLIC4, GRK4, LARS1, RBMS2, BRD9, C2orf42, KLK4, LEPR, GALNT16, SLC25A38, PSEN1, CYFIP1, HMGXB3, C4orf46, SNORD36C, ORMDL2, KLF5,
TTI1, MIR23A, SNAP29, ACAD8, ZC2HC1A, CAPS2, SMC3, VTRNA1-1, OSBPL1A, SEC61G, IPO8, TBC1D8B, ATP6V1B2, RBM34, SEPSECS, SLC35B3, ZNF260, GABPB2, DBT, MIR3175, ANKRD13C-DT, RAD51C, ZMAT5, LOC100507250, PAMR1,
SAT1, MDGA2, TCEANC2, MED10, VMA21, EID1, TAF15, PRMT7, MCUB, NUP62CL, NFATC2IP, GIN1, NINL, SNORD1C, COX7A2, HENMT1, PRRC1, NCOA2, TUBB3, ZNF652, TBCB, LPAR3, MIR1538, DDX49, SLC22A17,
HSD3B7, EBPL, SNRNP200, NOL11, RETSAT, PPAT, DRC9, UBQLN2, HSPE1, HIPK3, SLC18B1, ADAMTS20, TECPR2, TATDN1, UBLCP1, CERS5, CALCA, HNRNPA3, VIRMA, ETFDH, ST8SIA6, CEMP1, CDR2, RIMKLB, IARS1,
GAK, COPS6, ZNF234, ANKRD40, HTR1E, CMPK1, ZRANB3, GMDS, CEP41, ARHGAP26, NT5DC2, ISCU, SPTLC1, P2RX4, HMGN4, LOC644656, ATXN1L, AASDHPPT, AMIGO1, SYS1, EPS15L1, SCP2, DGCR8, MMP2, ZC3H14,
PAXIP1, NCBP2, NSMCE2, HMGCR, EDRF1, FGF14-IT1, COQ7, TMEM214, AP1G1, IL32, THRB, ATP6V1H, ATAD3A, ATP5PB, TAF12, IFT20, RABAC1, THOC5, POPDC1, TMEM192, GJB1, ZKSCAN3, COA4, SAMM50, CD2BP2,
KCTD14, LRRC40, MIR372, MAGOH, RUFY2, RPS20, SMC2, TBK1, ZFAND6, PGM3, KLHDC2, TPGS2, ABHD10, OR5A1, NDUFA9, CAPZA1, CCT6A3P, AFF4, RPL19, NT5C2, TRAPPC4, CENPH, NUBPL, SRM, RBIS,
INTU, TGOLN2, C12orf60, FBXL7, LAYN, RAB3B, LOC100133091, NFE2, CCDC88A, BOLA1, MIR570, STK32A, EPB41L5, B3GAT3, KLF6, SMAP2, CHIC1, ING1, SETMAR, RAB20, ALDH3A1, HOOK3, TMED2, ACOXL, LOC441242,
SERPINB1, STK24, COMMD7, POLR1F, MSH2, ABCA1, SYDE2, CRAT, RWDD2A, CENPS, SOCS6, BRIP1, GPALPP1, KIAA0586, MAN1C1, TATDN3, UPF3B, MSTO2P, OSGEP, LY75, ZNF750, CCNB2, STEAP3, AIMP2, BEND6,
RIF1, NAMPT, CCDC28A, U2SURP, CFAP69, CDC23, INPP1, PFDN1, MLF2, MIR1827, IGF2BP1, HSPBP1, DCBLD2, PPP4R2, SLC2A10, RPS6KA5, ROPN1L, UBE2R2, CRADD, AKR7A2, SF3B2, ARFGEF1, ISOC1, ZNF346, ACVR2A,
DVL2, HBP1, MALT1, RABGAP1, INAVA, OTUD6B, CDK20, RSF1, POLR3E, ASPSCR1, CD44, PCNX4, COMMD3, SUN2, DDX50, LRRC8B, WDR77, BUD23, LARP7, RAD21L1, INTS3, LSM4, ACBD6, NPTN, PARG,
MIR4736, SCN8A, TXNL4B, KCNB2, SLC25A39, CYBRD1, PRTG, RAN, NDUFS3, MEF2B, UBE2D3, SLC25A28, LMLN, LENG1, COL11A1, SRP14, NEFH, ZFP69B, RSBN1, ATP8A1, CCDC43, COL14A1, SNX33, FANCI, HOMEZ,
CEP57, TMEM80, EXOSC1, LZIC, CC2D1A, LOC554206, H2BC12, PRDM10, DKC1, SERINC5, USP36, MTMR12, GNS, SDHAF4, BTBD8, TMSB10, LAMTOR2, TBC1D9, CDC42SE2, MIR4757, LOC100268168, TSGA10, DPY19L3, CTTNBP2NL, GALNT3,
CCDC34, MYH11, ZNF487, ITM2A, CCNK, LOC728752, PEX12, ZFP62, PIGX, CEP78, SKA3, WDHD1, AGPAT4, CCDC138, PRKCI, ERCC5, OVOL2, ZNF175, MED13, SUCO, CDON, WDR62, AP3B2, LGALSL, MIR4312,
GCC1, CENPK, TEX264, KRTCAP2, ERI2, PCDHGC3, MDM4, ZUP1, UGDH, TSPAN3, TMEM234, PNO1, RELCH, SRCAP, INKA2, ARNT2, HELQ, MIR4523, PET100, NUDT22, PLEKHA8P1, ATP13A2, AARS2, TAMM41, CAMLG,
DDX52, PIAS4, USP1, PHF7, GATD3, LOC439994, ACVR1, CAGE1, MTX2, CNGA4, DCLRE1B, SNRPD3, FAF2, ZBTB20, MTBP, EIF3A, ARK2N, VDAC3, TMEM39A, ESRP2, ESR2, TUFT1, SASS6, G6PD, M6PR,
WDPCP, PPIH, EXO1, BMPR2, AHSA2P, SAXO6, SNHG29, TRAPPC6B, FRYL, EFCAB7, SULF1, NEK6, FBN2, STUB1, MRPS34, BARD1, ZKSCAN1, FAM114A2, BMS1, MRPL55, DGUOK, TTPA, FLVCR1-DT, RBFA, KCNN3,
LAMTOR5, RPL35A, NR1H3, RABEP2, PCBP1-AS1, ALDH1A3, NIPSNAP3B, GOLGA5, SSBP1, ZNF566, PET117, PCSK4, TMPO, OSBPL9, ATG5, LRRC3B, RTN4IP1, DMTF1, APPL1, YAP1, BORCS7, NUCLEOLIN, CCDC12, R3HCC1, ZBTB35,
RPS3A, TMEM215, AHCYL1, SH3KBP1, NFXL1, NIF3L1, HMGN2, ELOF1, CHN1, MIPOL1, RBM18, MIMS1, ACTR3B, CLHC1, DIXDC1, IQCB1, PPL, FUT2, ZNF689, H6PD, SYNJ1, FGF12, TLCD1, HEXA-AS1, B4GALNT4,
CDK2, OGFOD3, PAIP2, KLHDC4, TEX14, SMC1A, ENC1, ATPSCKMT, STXBP3, UQCRQ, SOD1, CT62, SLFN13, GPR20, KCTD12, CDC5L, SETDB2, HARS1, FZD7, ZNF559, SLC38A7, DUSP7, LONRF1, LURAP1, TMEM237,
MAEA, NSRP1, INTS4, RAB6A, SPEN, ME2, MRPL45P2, EXOC4, KIAA0513, MIR1306, TMEM65, NIFK, MTREX, GLE1, GON4L, INTS7, JMJD6, KIF16B, USO1, CFAP95, EIF3M, USF1, ALDH1B1, RPAP2, TSNAX,
CYB5B, HECW2, ANKRD45, ZNF846, ZFP36L2, TMEM43, ARMC5, ZNF91, EPM2A, LOC100506207, IDH3A, TMEM98, GPR150, TUBD1, STRADB, RERE, PTPRU, TRIM36, SNX16, FLT3, RADX, POMP, DNAAF10, TFPT, UNG,
APOO, FBN1, CXCL14, ZNF148, NUMB, EDEM2, RGS7, TPMT, FRAS1, ENY2, CDC50A, ZNF382, CFAP206, ATP5F1E, GLS, HDGFL3
